Compound: PD228376
Species: Homo sapiens
Database: Probes & Drugs

Targets (11):
- MEN1 (menin 1): biochemical pActivity 4.45
- CYP2C9 (cytochrome P450 family 2 subfamily C member 9): biochemical pActivity 6.55
- ALDH1A1 (aldehyde dehydrogenase 1 family member A1): biochemical pActivity 4.4
- HTT (huntingtin): biochemical pActivity 4.45
- CAWG_05553: cellular pActivity 5.6
- KMT2A (lysine methyltransferase 2A): biochemical pActivity 4.45
- CYP2C19 (cytochrome P450 family 2 subfamily C member 19): biochemical pActivity 4.95
- CYP3A4 (cytochrome P450 family 3 subfamily A member 4): biochemical pActivity 5.4
- HPGD (15-hydroxyprostaglandin dehydrogenase): biochemical pActivity 4.6
- CYP1A2 (cytochrome P450 family 1 subfamily A member 2): biochemical pActivity 5.05
- MAPT (microtubule associated protein tau): biochemical pActivity 4.8
